Mycolicibacterium smegmatis MKD8: curated Gene Ontology annotations
Source: UniProt-GOA
Evidence codes: ISS sequence or structural similarity

cytoplasm (cellular component, GO:0005737)
- espG1 (ESX-1 secretion-associated protein EspG1): located in, ISS
- eccA1 (ESX-1 secretion system protein EccA1): located in, ISS

extracellular region (cellular component, GO:0005576)
- espB (ESX-1 secretion-associated protein EspB): located in, ISS

plasma membrane (cellular component, GO:0005886)
- pmt (Polyprenol-phosphate-mannose--protein mannosyltransferase): located in, ISS
